Relations of Homo sapiens KMT2B in curated interaction databases, through Pathway Commons

KMT2B interacts with ABL1 (IntAct) [PMID 17474147]; ACTB (DIP) [PMID 19047629, 19433796]; ACTC1 (BioGRID) [PMID 30890647]; AKAP8 (IntAct/DIP) [PMID 23995757]; ANXA1 (IntAct/BioGRID) [PMID 21900206]; ANXA7 (IntAct/BioGRID) [PMID 21900206]; APEX1 (BioGRID) [PMID 34079125]; ASF1A (BioGRID) [PMID 34079125]; ASH2L (IntAct/DIP/BioGRID/HPRD) [PMID 17500065, 19047629, 19433796, 20305087, 23508102, 23995757 and 5 more]; ATN1 (BioGRID) [PMID 24981860]; ATP1B1 (IntAct/BioGRID) [PMID 21900206]; ATXN1 (IntAct/BioGRID/HPRD) [PMID 16713569]; BCL6 (IntAct/BioGRID) [PMID 16147992]; BOD1L1 (BioGRID) [PMID 24981860]; BPTF (DIP) [PMID 23995757]; BUB3 (BioGRID) [PMID 24981860]; C17orf49 (DIP) [PMID 23995757]; CBX3 (BioGRID) [PMID 34079125]; CDKN1A (IntAct/BioGRID) [PMID 21900206]; CENPA (BioGRID) [PMID 34079125]; CRK (IntAct) [PMID 17474147]; CSNK2A1 (IntAct/BioGRID) [PMID 27705803]; CSNK2B (BioGRID) [PMID 33961781]; CXXC1 (DIP/BioGRID) [PMID 23995757, 24981860]; DISC1 (IntAct) [PMID 31413325].
KMT2B interacts with DPY30 (IntAct/DIP/BioGRID) [PMID 19047629, 23995757, 24981860]; ELF1 (IntAct/BioGRID) [PMID 35140242]; ELF2 (IntAct/BioGRID) [PMID 35140242]; ELF4 (IntAct/BioGRID) [PMID 35140242]; ELK3 (IntAct/BioGRID) [PMID 35140242]; ESR1 (IntAct/BioGRID) [PMID 31527615]; ESR2 (BioGRID) [PMID 29509190]; FEV (IntAct/BioGRID) [PMID 35140242]; FOXK2 (IntAct) [PMID 25609649]; FYN (IntAct) [PMID 17474147]; GRB2 (IntAct) [PMID 17474147]; GRB7 (IntAct/BioGRID) [PMID 21900206]; H2BC10 (BioGRID) [PMID 34079125]; H2BC21 (BioGRID) [PMID 35271311]; H2BC4 (BioGRID) [PMID 34079125]; H2BC6 (BioGRID) [PMID 34079125]; H2BC7 (BioGRID) [PMID 34079125]; H2BC8 (BioGRID) [PMID 34079125]; H3-3A (BioGRID) [PMID 36089195]; H3-3B (BioGRID) [PMID 36089195]; H3C1 (IntAct/BioGRID) [PMID 23870121, 29568061, 36089195]; H3C10 (IntAct/BioGRID) [PMID 23870121, 29568061, 36089195]; H3C11 (IntAct/BioGRID) [PMID 23870121, 29568061, 36089195]; H3C12 (IntAct/BioGRID) [PMID 23870121, 29568061, 36089195]; H3C13 (BioGRID) [PMID 22266653].
KMT2B interacts with H3C14 (BioGRID) [PMID 22266653]; H3C15 (BioGRID) [PMID 22266653]; H3C2 (IntAct/BioGRID) [PMID 23870121, 29568061, 36089195]; H3C3 (IntAct/BioGRID) [PMID 23870121, 29568061, 36089195]; H3C4 (IntAct/BioGRID) [PMID 23870121, 29568061, 36089195]; H3C6 (IntAct/BioGRID) [PMID 23870121, 29568061, 36089195]; H3C7 (IntAct/BioGRID) [PMID 23870121, 29568061, 36089195]; H3C8 (IntAct/BioGRID) [PMID 23870121, 29568061, 36089195]; H4C1 (BioGRID) [PMID 30804502]; H4C11 (BioGRID) [PMID 30804502]; H4C12 (BioGRID) [PMID 30804502]; H4C13 (BioGRID) [PMID 30804502]; H4C14 (BioGRID) [PMID 30804502]; H4C15 (BioGRID) [PMID 30804502]; H4C16 (BioGRID) [PMID 30804502]; H4C2 (BioGRID) [PMID 30804502]; H4C3 (BioGRID) [PMID 30804502]; H4C4 (BioGRID) [PMID 30804502]; H4C5 (BioGRID) [PMID 30804502]; H4C6 (BioGRID) [PMID 30804502]; H4C8 (BioGRID) [PMID 30804502]; H4C9 (BioGRID) [PMID 30804502]; HCFC1 (IntAct/DIP/BioGRID) [PMID 23995757, 24981860]; HCFC2 (IntAct/BioGRID) [PMID 24981860, 28514442, 33961781]; HDAC1 (BioGRID) [PMID 34709266].
KMT2B interacts with HEXIM1 (HPRD) [PMID 17500065]; HMGXB4 (DIP) [PMID 23995757]; HNF4A (IntAct/BioGRID) [PMID 35140242]; HNRNPF (IntAct/DIP) [PMID 23995757]; KANSL1 (BioGRID) [PMID 24981860]; KANSL2 (BioGRID) [PMID 24981860]; KANSL3 (BioGRID) [PMID 24981860]; KAT14 (BioGRID) [PMID 24981860]; KAT8 (BioGRID) [PMID 24981860]; KDM1A (BioGRID) [PMID 34709266]; KDM6A (DIP/BioGRID) [PMID 19047629, 19433796, 24981860]; KHSRP (IntAct/DIP) [PMID 23995757]; KLF12 (IntAct/BioGRID) [PMID 35140242]; KLF16 (IntAct/BioGRID) [PMID 35140242]; KLF3 (IntAct/BioGRID) [PMID 35140242]; KLF8 (IntAct/BioGRID) [PMID 35140242]; KMT2A (IntAct/DIP/BioGRID) [PMID 23995757, 24981860]; KMT2C (DIP/BioGRID/HPRD) [PMID 17500065, 19047629, 19433796, 24981860]; KMT2D (BioGRID) [PMID 24981860]; MAP1B (IntAct/DIP) [PMID 23995757]; MBIP (BioGRID) [PMID 24981860]; MCRS1 (BioGRID) [PMID 24981860]; MEN1 (IntAct/DIP/BioGRID) [PMID 22327296, 23508102, 23995757, 24981860, 35850772]; MTA2 (DIP) [PMID 23995757]; MTDH (BioGRID) [PMID 22199357].
KMT2B interacts with MYB (IntAct/BioGRID) [PMID 35140242]; MYC (IntAct/BioGRID) [PMID 30415952, 35140242]; NCK1 (IntAct) [PMID 17474147]; NCOA6 (IntAct/DIP/BioGRID/HPRD) [PMID 17021013, 17500065, 19047629, 19433796, 24981860]; NFIX (IntAct/BioGRID) [PMID 35140242]; NREP (IntAct/BioGRID) [PMID 21900206]; NUP43 (BioGRID) [PMID 37689310]; P4HA3 (IntAct/BioGRID) [PMID 28514442, 33961781]; PAGR1 (BioGRID/HPRD) [PMID 17500065]; PAXIP1 (DIP/BioGRID/HPRD) [PMID 17500065, 19047629, 19433796, 24981860]; PHF20 (BioGRID) [PMID 24981860]; PHF20L1 (BioGRID) [PMID 24981860]; PHF21A (BioGRID) [PMID 34709266]; PIK3R3 (IntAct/BioGRID) [PMID 25814554]; PIN1 (IntAct/BioGRID) [PMID 21900206]; POLR1G (BioGRID) [PMID 34079125]; PRPF40A (HPRD) [PMID 9171351]; PSIP1 (IntAct/DIP/BioGRID) [PMID 23508102, 23995757]; PSTPIP1 (IntAct) [PMID 17353931]; QRICH2 (IntAct/DIP) [PMID 23995757]; RAP1B (IntAct/BioGRID) [PMID 21900206]; RBBP4 (DIP) [PMID 23995757]; RBBP5 (IntAct/DIP/BioGRID/HPRD) [PMID 17500065, 19047629, 19433796, 21502505, 23508102, 23995757 and 6 more]; RBPJ (BioGRID) [PMID 36129980]; RCC1 (IntAct/BioGRID) [PMID 21900206].
KMT2B interacts with RCOR1 (BioGRID) [PMID 34709266]; RERE (BioGRID) [PMID 24981860]; RIGI (BioGRID) [PMID 32513696]; RNF123 (BioGRID) [PMID 29676528]; RPL37A (BioGRID) [PMID 24981860]; RPP14 (IntAct/BioGRID) [PMID 21900206]; S100A2 (BioGRID) [PMID 33961781]; SATB2 (DIP) [PMID 23995757]; SELENBP1 (BioGRID) [PMID 33961781]; SEPTIN8 (IntAct/BioGRID) [PMID 21900206]; SETD1A (BioGRID) [PMID 24981860]; SETD1B (BioGRID) [PMID 24981860]; SMAD3 (BIND/IntAct/BioGRID/HPRD) [PMID 15231748]; SMARCA1 (DIP) [PMID 23995757]; SMARCA5 (DIP) [PMID 23995757]; SMARCB1 (BioGRID) [PMID 19221051]; SMN1 (IntAct/BioGRID) [PMID 21900206]; SMN2 (IntAct/BioGRID) [PMID 21900206]; SNRNP40 (BioGRID) [PMID 37689310]; SP7 (IntAct/BioGRID) [PMID 35140242]; TADA3 (BioGRID) [PMID 24981860]; TERF2IP (BioGRID) [PMID 34079125]; THOC2 (IntAct/BioGRID) [PMID 26496610]; TK1 (IntAct/BioGRID) [PMID 21900206]; TNRC6A (BioGRID) [PMID 28813667].
KMT2B interacts with TOP3B (BioGRID) [PMID 35748872]; TOPBP1 (IntAct) [PMID 17913746]; TP53BP1 (IntAct/DIP) [PMID 19433796]; TRIM55 (IntAct/BioGRID) [PMID 31391242]; TRIM63 (IntAct/BioGRID) [PMID 31391242]; TSC22D1 (IntAct/BioGRID) [PMID 21900206]; UTY (DIP) [PMID 19047629, 19433796]; VIRMA (BioGRID) [PMID 29507755]; VPS45 (HPRD) [PMID 17500065]; WDR5 (IntAct/DIP/BioGRID) [PMID 18840606, 19047629, 19433796, 20305087, 22266653, 22665483 and 11 more]; WDR77 (IntAct/DIP) [PMID 23995757]; WDR82 (BioGRID) [PMID 20516061, 24981860]; YEATS2 (BioGRID) [PMID 24981860]; YY1 (IntAct/BioGRID) [PMID 35140242]; ZNF131 (BioGRID) [PMID 26841866]; ZNF330 (BioGRID) [PMID 34079125]; ZNF462 (DIP) [PMID 23995757]; ZNF512B (BIND/IntAct/BioGRID) [PMID 15231748]; ZNF608 (BioGRID) [PMID 24981860]; ZRANB1 (BioGRID) [PMID 35944360]; ZZZ3 (BioGRID) [PMID 24981860].
KMT2B is affected by zinc(2+) (IntAct) [PMID 14681455, 22266653, 23508102, 25998713, 26886794, 31804488].
KMT2B is in a complex with ASH2L (IntAct/CORUM) [PMID 14681455, 14992727, 17500065, 22266653, 23508102, 25998713 and 2 more]; DPY30 (IntAct/CORUM) [PMID 14681455, 14992727, 17500065, 22266653, 23508102, 25998713 and 2 more]; HCFC1 (IntAct) [PMID 14681455, 22266653, 23508102, 25998713, 26886794, 31804488]; HCFC2 (IntAct) [PMID 14681455, 22266653, 23508102, 25998713, 26886794, 31804488]; KDM6A (CORUM) [PMID 17500065]; KMT2C (CORUM) [PMID 17500065]; MEN1 (IntAct/CORUM) [PMID 14681455, 14992727, 22266653, 23508102, 25998713, 26886794 and 1 more]; NCOA6 (CORUM) [PMID 17500065]; PAGR1 (CORUM) [PMID 17500065]; PAXIP1 (CORUM) [PMID 17500065]; POLR2B (CORUM) [PMID 14992727]; RBBP5 (IntAct/CORUM) [PMID 14681455, 14992727, 17500065, 22266653, 23508102, 25998713 and 2 more]; WDR5 (IntAct/CORUM) [PMID 14681455, 14992727, 17500065, 22266653, 23508102, 25998713 and 2 more].